Organism: Homo sapiens
Source: miEAA, miRTarBase mature

microRNAs (140):
hsa-miR-4483, hsa-miR-15a-3p, hsa-miR-4687-5p, hsa-miR-6756-5p, hsa-miR-1273h-5p, hsa-miR-1910-3p, hsa-miR-6513-5p, hsa-miR-6746-5p, hsa-miR-208a-5p, hsa-miR-6807-5p, hsa-miR-363-5p, hsa-miR-4257, hsa-miR-6778-3p, hsa-miR-6747-3p, hsa-miR-6499-3p, hsa-miR-6808-5p, hsa-miR-377-5p, hsa-miR-3650, hsa-miR-4698, hsa-miR-642a-5p, hsa-miR-3934-5p, hsa-miR-4717-5p, hsa-miR-4755-3p, hsa-miR-6780a-5p, hsa-miR-5692b,
hsa-miR-6862-3p, hsa-miR-2276-5p, hsa-miR-552-3p, hsa-miR-186-3p, hsa-miR-183-5p, hsa-miR-4279, hsa-miR-4673, hsa-miR-193b-3p, hsa-miR-4667-3p, hsa-miR-887-5p, hsa-miR-455-5p, hsa-miR-6727-3p, hsa-miR-383-3p, hsa-miR-4327, hsa-miR-3689c, hsa-miR-1295a, hsa-miR-6893-5p, hsa-miR-19a-3p, hsa-miR-7-1-3p, hsa-miR-3620-3p, hsa-miR-4537, hsa-miR-6785-5p, hsa-miR-5683, hsa-miR-4728-5p, hsa-miR-3135b,
hsa-miR-6516-5p, hsa-miR-6745, hsa-miR-4269, hsa-miR-498-5p, hsa-miR-3689a-3p, hsa-miR-1293, hsa-miR-24-3p, hsa-miR-30b-3p, hsa-miR-6865-3p, hsa-miR-6799-5p, hsa-miR-149-3p, hsa-miR-4701-3p, hsa-miR-3122, hsa-miR-6771-5p, hsa-miR-5186, hsa-miR-30c-2-3p, hsa-miR-1827, hsa-miR-150-5p, hsa-miR-3975, hsa-miR-7151-3p, hsa-miR-4763-5p, hsa-miR-4290, hsa-miR-1247-3p, hsa-miR-564, hsa-miR-5704,
hsa-miR-6784-3p, hsa-miR-944, hsa-miR-6736-5p, hsa-miR-369-3p, hsa-miR-374b-5p, hsa-miR-1262, hsa-miR-3927-5p, hsa-miR-6892-3p, hsa-miR-6839-5p, hsa-miR-2467-3p, hsa-miR-4722-3p, hsa-miR-5690, hsa-miR-4670-3p, hsa-miR-6779-5p, hsa-miR-374c-5p, hsa-miR-6504-3p, hsa-miR-495-5p, hsa-miR-605-5p, hsa-miR-3622a-5p, hsa-miR-215-5p, hsa-miR-3119, hsa-miR-5692c, hsa-miR-7-2-3p, hsa-miR-450a-1-3p, hsa-miR-30c-1-3p,
hsa-miR-4722-5p, hsa-miR-6741-5p, hsa-miR-4645-5p, hsa-miR-382-5p, hsa-miR-7977, hsa-miR-19b-3p, hsa-miR-374a-5p, hsa-miR-4259, hsa-miR-3157-5p, hsa-miR-590-3p, hsa-miR-655-3p, hsa-miR-5197-5p, hsa-miR-3689b-3p, hsa-miR-1976, hsa-miR-6086, hsa-miR-5571-5p, hsa-miR-6511a-5p, hsa-miR-6766-5p, hsa-miR-208b-5p, hsa-miR-192-5p, hsa-miR-6788-5p, hsa-miR-6883-5p, hsa-miR-1287-5p, hsa-miR-650, hsa-miR-6715b-5p,
hsa-miR-4497, hsa-miR-4768-3p, hsa-miR-3913-5p, hsa-miR-3612, hsa-miR-455-3p, hsa-miR-4775, hsa-miR-4284, hsa-miR-7106-5p, hsa-miR-4485-5p, hsa-miR-940, hsa-miR-378j, hsa-miR-4790-3p, hsa-miR-8055, hsa-miR-1281, hsa-miR-340-5p

microRNA set: DSN1
